Phenotype: abnormal costovertebral joint morphology
Species: Mus musculus
Database: Mouse Genome Informatics, Mammalian Phenotype annotations of single-gene genotypes
Description: any anomaly in the normal joining of the ribs to the vertebral column, these connections are made by costovertebral ligaments between the head of the rib and the body of the thoracic vertebra
Identifier: MP:0008149
Synonyms: abnormal costovertebral articulation; abnormal rib-vertebral column attachment
Parent terms: is a abnormal rib joint morphology; is a abnormal vertebral column morphology; is a abnormal synovial joint morphology
Child terms with annotated genes: asymmetric costovertebral joints (1); absent costovertebral joint (5)

Genes whose perturbation gives this phenotype (9):
- Acvr1 (activin A receptor, type 1): Acvr1<tm1Emsh>/Acvr1<+> PMID:22508565
- Ift140 (intraflagellar transport 140): Ift140<cauli>/Ift140<cauli> PMID:24009529
- kkt (kyphoscoliosis kinked tail): kkt/kkt PMID:10656775
- Lfng (LFNG O-fucosylpeptide 3-beta-N-acetylglucosaminyltransferase): Lfng<tm1Grid>/Lfng<tm1Grid> PMID:9690472
- Mbtd1 (mbt domain containing 1): Mbtd1<tm1Homy>/Mbtd1<tm1Homy> PMID:21252303
- Pax1 (paired box 1): Pax1<Un-s>/Pax1<Un-s> PMID:8187635; Pax1<un-ex>/Pax1<un-ex> PMID:7875377
- Psen1 (presenilin 1): Psen1<tm1Shn>/Psen1<tm1Shn> PMID:9160754
- Tcf15 (transcription factor 15): Tcf15<tm1Eno>/Tcf15<tm1Eno> PMID:8955271
- Vangl2 (VANGL planar cell polarity 2): Vangl2<Lp>/Vangl2<Lp> PMID:13435227

Further genes annotated to more specific terms (6):
- Chtop (chromatin target of PRMT1)
- Cirsr (corepressor of RBPJ and splicing regulator)
- Ltap1 (lipid transport auxiliary protein 1)
- Uncx (UNC homeobox)
- Brd2 (bromodomain containing 2)
- Col4a2 (collagen, type IV, alpha 2)
